Organism: Xenopus tropicalis
Source: Alliance of Genome Resources disease annotations
Evidence codes: IEA electronic annotation

Associated genes (1):
- prnp (prion protein): implicated via orthology, IEA based on Prnp (Rno)

Disease: scrapie
A fatal disease of the nervous system in sheep and goats, characterized by pruritus, debility, and locomotor incoordination. It is caused by proteinaceous infectious particles called PRIONS.
Identifier: DOID:5434
Synonyms: Rida
Parent terms: is a prion disease; is a Sheep Diseases
